Cell type: Dental pulp stem cell, Deciduous tooth
Species: Homo sapiens
Database: CellMarker 2.0
Cell Ontology: CL:0000034
Papers: [Recombinant hFOXA2 and hPDX1 lentivirus induced dental pulp stem cells from deciduous teeth reprogramming for insulin-producing cells]. Shanghai kou qiang yi xue = Shanghai journal of stomatology 2014 (PMID 24469124)
Tissue: Deciduous tooth
Condition: normal

Marker genes (4):
- CD34 (CD34 molecule): experiment (PMID 24469124)
- STRO-1: experiment (PMID 24469124)
- MCAM (melanoma cell adhesion molecule): reported as CD146; experiment (PMID 24469124)
- PTPRC (protein tyrosine phosphatase receptor type C): reported as CD45; experiment (PMID 24469124)
